regulation of regulated secretory pathway
Sus scrofa, Gene Ontology annotations

Any process that modulates the frequency, rate or extent of regulated secretory pathway.

Identifier: GO:1903305
Parent terms: is a regulation of exocytosis
Regulates: regulates regulated exocytosis
Child terms with annotated genes: regulation of calcium ion-dependent exocytosis (29); regulation of leukocyte degranulation (18); negative regulation of regulated secretory pathway (6); positive regulation of regulated secretory pathway (30); regulation of synaptic vesicle exocytosis (24)
Aspect: biological process
Evidence codes: IEA electronic annotation

Genes annotated directly (2):
- MICAL1 (microtubule associated monooxygenase, calponin and LIM domain containing 1): involved in, IEA
- STXBP1 (syntaxin binding protein 1): involved in, IEA

Further genes annotated to more specific terms (67):
UNC13D FES GPR151 SV2C DOC2B SNX4 VPS18 SYT12 VAMP7 CACNA1I HYAL3 CD84 SYT3 CSPG5 CACNA1C RAB3D RAB15 SYT7 SV2B SYT8 RIMS1 LAMP1 PLA2G3 RAP1A RPH3A
KCNB1 F1RTW1 SYT13 SYK SYT1 DTNBP1 CCR2 SYT2 DOC2G AP1G1 RAB27A RAB3A FERRY3 RIMS3 SYT10 CACNA1F PRKCG DVL1 DOC2A SYT9 STX4 SYT5 SPHK2 WNT7A VAMP8
RAB5A FBXO45 PREPL CBARP FGR SNAPIN STXBP3 ITGB2 CD177 NLGN1 CACNA1G F2RL1 LRRK2 SYT4 ZP3 LOC100625711 BAIAP3
